# KE37

Organism: Homo sapiens
Source: Harmonizome dataset CCLE Cell Line Gene Mutation Profiles
Set type: cell line
Association: gene-cell line associations by mutation of gene in cell line
Measurement: gene mutation by hybrid capture sequencing

Human T cell leukemia cell line; established from a 27-year-old man with acute lymphoblastic leukemia (ALL) in 1979. (BRENDA Tissue and Enzyme Source Ontology, BTO_0002547)

Genes (74):
- AAK1 (AP2 associated kinase 1)
- ACVR1 (activin A receptor type 1)
- ADAM17 (ADAM metallopeptidase domain 17)
- ADAM28 (ADAM metallopeptidase domain 28)
- ADAMTS20 (ADAM metallopeptidase with thrombospondin type 1 motif 20)
- AFDN (afadin, adherens junction formation factor)
- AKAP12 (A-kinase anchoring protein 12)
- AKAP9 (A-kinase anchoring protein 9)
- ALPK2 (alpha kinase 2)
- ATM (ATM serine/threonine kinase)
- AURKB (aurora kinase B)
- BRIP1 (BRCA1 interacting DNA helicase 1)
- CDK11A (cyclin dependent kinase 11A)
- CEP43 (centrosomal protein 43)
- CHD1 (chromodomain helicase DNA binding protein 1)
- CLTCL1 (clathrin heavy chain like 1)
- CNTN6 (contactin 6)
- CXCL12 (C-X-C motif chemokine ligand 12)
- DDX1 (DEAD-box helicase 1)
- DLL1 (delta like canonical Notch ligand 1)
- DNAH8 (dynein axonemal heavy chain 8)
- DYRK3 (dual specificity tyrosine phosphorylation regulated kinase 3)
- EIF4E (eukaryotic translation initiation factor 4E)
- EP300 (EP300 lysine acetyltransferase)
- EPHA6 (EPH receptor A6)
- ERCC3 (ERCC excision repair 3, TFIIH core complex helicase subunit)
- ERCC6 (ERCC excision repair 6, chromatin remodeling factor)
- ETV1 (ETS variant transcription factor 1)
- FGFR2 (fibroblast growth factor receptor 2)
- FLI1 (Fli-1 proto-oncogene, ETS transcription factor)
- FN1 (fibronectin 1)
- GAS7 (growth arrest specific 7)
- GRIA3 (glutamate ionotropic receptor AMPA type subunit 3)
- GRIK1 (glutamate ionotropic receptor kainate type subunit 1)
- GUCY2C (guanylate cyclase 2C)
- HIPK2 (homeodomain interacting protein kinase 2)
- HNF1A (HNF1 homeobox A)
- HSP90B1 (heat shock protein 90 beta family member 1)
- ILK (integrin linked kinase)
- ITPR2 (inositol 1,4,5-trisphosphate receptor type 2)
- KAT6B (lysine acetyltransferase 6B)
- KLK7 (kallikrein related peptidase 7)
- MAF (MAF bZIP transcription factor)
- MAML3 (mastermind like transcriptional coactivator 3)
- MAP3K1 (mitogen-activated protein kinase kinase kinase 1)
- MAP3K14 (mitogen-activated protein kinase kinase kinase 14)
- MAP3K20 (mitogen-activated protein kinase kinase kinase 20)
- MLH1 (mutL homolog 1)
- MLLT6 (MLLT6, PHD finger containing)
- NCAM1 (neural cell adhesion molecule 1)
- NEK3 (NIMA related kinase 3)
- NFATC1 (nuclear factor of activated T cells 1)
- NFIA (nuclear factor I A)
- NPM1 (nucleophosmin 1)
- NR1H2 (nuclear receptor subfamily 1 group H member 2)
- NRAS (NRAS proto-oncogene, GTPase)
- PAX3 (paired box 3)
- PAXIP1 (PAX interacting protein 1)
- PKN2 (protein kinase N2)
- PLCG1 (phospholipase C gamma 1)
- PMS1 (PMS1 homolog 1, mismatch repair system component)
- PRKDC (protein kinase, DNA-activated, catalytic subunit)
- PTCH1 (patched 1)
- RANBP17 (RAN binding protein 17)
- RCBTB2 (RCC1 and BTB domain containing protein 2)
- ROBO2 (roundabout guidance receptor 2)
- RPS6KA5 (ribosomal protein S6 kinase A5)
- SEPTIN9 (septin 9)
- STK31 (serine/threonine kinase 31)
- TCF21 (transcription factor 21)
- TRIM33 (tripartite motif containing 33)
- TTN (titin)
- UNC13C (unc-13 homolog C)
- VEGFC (vascular endothelial growth factor C)
